Disease: primary hyperoxaluria type 3
Species: Homo sapiens
Database: Rat Genome Database disease ontology annotations
Description: A primary hyperoxaluria characterized by recurring calcium oxalate stones that has material basis in homozygous or compound heterozygous mutation in the HOGA1 gene on chromosome 10q24.2.
Identifier: DOID:0111672
Synonyms: HOGA1-RELATED CONDITION; HP3; PH III; primary hyperoxaluria type III
Parent terms: is a primary hyperoxaluria
Evidence codes: IAGP association of genotype and phenotype

Genes annotated directly (1):
- HOGA1 (4-hydroxy-2-oxoglutarate aldolase 1): IAGP from ClinVar; IAGP from OMIM; IAGP from ClinVar PMID:16199547; 16 more
